Organism: Homo sapiens
Source: Harmonizome dataset Pathway Commons Protein-Protein Interactions
Set type: interacting protein
Association: protein-protein associations from low-throughput or high-throughput protein-protein interaction data
Measurement: association by data aggregation

Genes (1074):
ABCD3, ABCE1, ABHD12, ACAA1, ACAD11, ACADM, ACADSB, ACLY, ACOT8, ACOT9, ACSL1, ACSL3, ACSL4, ACTB, ADRB2, ADRM1, AFG3L2, AGBL1, AGK, AGPS, AHNAK, AIFM1, AIMP1, AIMP2, AKAP1,
AKAP8, AKAP8L, ALDH3A2, ALG1, ALYREF, AMBRA1, AMFR, ANKRD28, ANKRD44, ANKRD52, ANXA2, AP1G1, API5, APMAP, ARCN1, ARF6, ARFGEF1, ARFGEF2, ARHGEF2, ARL8A, ARL8B, ASPH, ATAD1, ATAD3A, ATAD3B,
ATP1A1, ATP1B3, ATP2A2, ATP2B4, ATP5F1A, ATP5F1B, ATP5F1C, ATP5F1D, ATP5MF, ATP5MG, ATP5MK, ATP5PB, ATP5PD, ATP5PF, ATP5PO, ATR, ATXN10, ATXN2L, AUH, AUP1, AURKB, B3GNT1, BAG2, BAX, BCAP31,
BCAS2, BCLAF1, BMS1, BRF2, BSG, BUD23, BUD31, BYSL, BZW1, C19orf53, C1QBP, C3, CA9, CAD, CALM1, CAMK2G, CANX, CAPRIN1, CASP4, CAVIN1, CAVIN3, CCAR1, CCDC124, CCDC47, CCDC85C,
CCDC86, CCDC88C, CCNC, CCT2, CCT3, CCT4, CCT5, CCT6A, CCT7, CCT8, CDC42, CDC42EP1, CDC5L, CDIPT, CDK1, CDK19, CDK2AP1, CDK5RAP3, CELF1, CEPT1, CERS1, CFL1, CHCHD1, CHCHD3, CHCHD6,
CHD4, CHERP, CHLSN, CHP1, CHTF18, CIP2A, CIRBP, CKAP4, CKAP5, CLCC1, CLN6, CLPB, CLPP, CLPTM1, CLPX, CLTA, CNP, COL17A1, COLGALT1, COMT, COPA, COPB1, COPB2, COPG2, COX17,
COX4I1, COX5A, COX6C, COXFA4, CPSF1, CPSF2, CPSF6, CPSF7, CPT1A, CPT2, CRYBG1, CSDE1, CSE1L, CSTF1, CSTF2, CSTF3, CTCF, CTNND1, CUL3, CYB5B, CYB5R3, CYP51A1, DAD1, DAP3, DARS1,
DARS2, DAZAP1, DBR1, DDB1, DDOST, DDRGK1, DDX1, DDX17, DDX18, DDX20, DDX21, DDX23, DDX27, DDX28, DDX3X, DDX46, DDX47, DDX5, DDX50, DDX54, DDX56, DDX6, DHCR24, DHCR7, DHRS7,
DHRS7B, DHX15, DHX16, DHX9, DIS3, DKC1, DMWD, DNAJA1, DNAJA2, DNAJA4, DNAJB1, DNAJB11, DNAJB12, DNAJC11, DNAJC13, DNAJC7, DNAJC9, DOCK7, DPM1, DPY30, DRG1, DYNC1H1, DYNC1I2, DYNC1LI1, DYNC1LI2,
DYNC2H1, ECPAS, EEF1B2, EEF1D, EEF1E1, EEF1G, EEF2, EFTUD2, EHHADH, EIF2S1, EIF2S3, EIF3A, EIF3B, EIF3C, EIF3D, EIF3E, EIF3F, EIF3G, EIF3H, EIF3I, EIF3K, EIF3L, EIF3M, EIF4A1, EIF4B,
EIF4G1, EIF4H, EIF6, ELAVL1, ELOB, ELOC, EMD, EMG1, EPB41L1, EPHX1, EPRS1, ERH, ERLIN2, ERP44, ESF1, ESYT1, ESYT2, EWSR1, EXOSC4, EXOSC5, EXOSC6, FAF2, FAM120A, FAM162A, FAM186B,
FANCD2, FANCI, FAR1, FASTKD2, FBL, FBXO6, FDFT1, FGFBP1, FIP1L1, FKBP8, FMR1, FOXK1, FOXK2, FTSJ1, FUBP1, FUBP3, FUS, FXR1, G3BP1, G3BP2, GANAB, GATAD2A, GCDH, GCN1, GDPD1,
GEMIN5, GID8, GIGYF1, GLUD1, GNB2, GNB3, GNL2, GNL3, GNPAT, GOLGA2, GPAT4, GPATCH4, GRWD1, GSTK1, GTF2I, GTF3C1, GTF3C2, GTF3C3, GTF3C4, GTF3C5, GTF3C6, GTPBP10, GVINP1, H1-1, H1-10,
H1-2, H1-3, H1-4, H1-5, H4C6, HACD3, HACL2, HADHA, HADHB, HARS2, HAX1, HDLBP, HEATR1, HECTD1, HERC2, HEXIM1, HIGD1A, HLA-C, HM13, HMOX2, HNF4A, HNRNPA0, HNRNPA1, HNRNPA2B1, HNRNPA3,
HNRNPAB, HNRNPC, HNRNPD, HNRNPDL, HNRNPF, HNRNPH1, HNRNPH3, HNRNPK, HNRNPL, HNRNPM, HNRNPR, HNRNPU, HNRNPUL2, HP1BP3, HPSE, HSD17B12, HSD17B4, HSP90AA1, HSP90AB1, HSPA1B, HSPA4, HSPA4L, HSPA6, HSPA8, HSPA9,
HSPBP1, HSPD1, HSPH1, HTATSF1, HUWE1, HYOU1, IARS1, IFI16, IFIH1, IGF2BP2, IGF2BP3, IGF2R, ILF2, ILF3, ILK, IMMT, IMP3, IMPDH2, IPO5, IPO7, IPO8, IQGAP1, IRAK1, IRS4, KARS1,
KCTD12, KDELR2, KHDRBS1, KHSRP, KLHDC2, KPNA2, KPNB1, KRTCAP2, LAD1, LAGE3, LAMA5, LAMP1, LARP1, LARP4, LARS1, LDHA, LDHB, LETM1, LIG3, LMAN1, LMAN2, LMBR1, LMNA, LPCAT1, LRPPRC,
LRRC59, LSM2, LSM3, LSM6, LSM7, LUC7L, LYAR, LYPLAL1, LZTR1, M6PR, MAD2L1, MAGEA6, MAGED1, MAGED2, MAGT1, MAIP1, MAP4, MARK2, MARS1, MAT2A, MATR3, MBD3, MCM3, MCM4, MCM5,
MDM2, MDN1, ME2, MED1, MED12, MED13, MED13L, MED14, MED15, MED16, MED17, MED20, MED23, MED24, MED25, MED26, MED27, MED29, MED4, MED8, MED9, MGME1, MICOS13, MICU1, MICU2,
MLF2, MLLT11, MMS19, MOGS, MON2, MPHOSPH10, MRM1, MRPL11, MRPL12, MRPL14, MRPL15, MRPL18, MRPL40, MRPL41, MRPL48, MRPL9, MRPS11, MRPS12, MRPS14, MRPS15, MRPS16, MRPS17, MRPS18B, MRPS18C, MRPS2,
MRPS23, MRPS26, MRPS27, MRPS28, MRPS31, MRPS34, MRPS35, MRPS7, MRPS9, MRRF, MSH2, MTA1, MTA2, MTDH, MTFMT, MTHFD1, MTHFD1L, MTHFD2, MTREX, MTX1, MYBBP1A, NAA38, NABP2, NAP1L1, NARS1,
NAT10, NCAPD3, NCLN, NDN, NDUFA13, NDUFA5, NDUFA8, NDUFAF3, NDUFAF4, NDUFS2, NDUFS3, NDUFS7, NELFB, NELFE, NEURL4, NFKBIB, NIPSNAP1, NLRX1, NOA1, NOC2L, NOC3L, NOC4L, NOLC1, NOM1, NOMO1,
NOMO3, NONO, NOP14, NOP16, NOP53, NOP56, NOP58, NOP9, NPM1, NRF1, NSDHL, NSUN2, NUCLEOLIN, NUDT21, NUP160, NUP205, NUP210, NUP93, NUSAP1, OSBPL8, OSGEP, PABPC1, PABPN1, PARK7, PARP1,
PCBP1, PCBP2, PCK1, PCNA, PCYOX1, PDCD2, PDHA1, PELO, PES1, PFN1, PGAM5, PGRMC1, PGRMC2, PHB1, PHB2, PHF5A, PHGDH, PHLDA3, PI4KA, PIKFYVE, PIN4, PKP3, PLCD3, PLEC, PLK1,
PLOD3, PLRG1, PNKD, PNO1, PNPLA6, POLD1, POLD3, POLDIP2, POLDIP3, POLR1A, POLR1C, POLR1G, POLR2A, POLR2B, POLR2C, POLR2D, POLR2E, POLR2H, POLR2I, POLR3C, POLRMT, POP1, PPIF, PPIG, PPIL4,
PPP1CA, PPP1R10, PPP2CA, PPP2CB, PPP2R1A, PPP2R1B, PPP2R5C, PPP2R5E, PPP6C, PPP6R1, PPP6R3, PPT1, PQBP1, PRKAR2A, PRKDC, PRMT1, PRPF19, PRPF3, PRPF31, PRPF4, PRPF6, PRPF8, PRRC2C, PSMA6, PSMB5,
PSMC1, PSMC2, PSMC3, PSMC4, PSMC5, PSMC6, PSMD1, PSMD10, PSMD11, PSMD12, PSMD13, PSMD14, PSMD2, PSMD3, PSMD4, PSMD6, PSMD7, PSMD8, PSPC1, PTBP1, PTBP3, PTCD3, PTGES2, PTOV1, PTP4A3,
PTPN1, PTRH2, PUF60, PUM3, PUS1, PYCR2, PYCR3, PYGL, QARS, RAB10, RAB11A, RAB14, RAB1B, RAB21, RAB2A, RAB4A, RAB5B, RAB5C, RAB6A, RAB7A, RAB8A, RAD23A, RAD23B, RAI14, RANBP1,
RANBP2, RANBP9, RARS1, RARS2, RBBP4, RBBP7, RBM14, RBM15, RBM17, RBM19, RBM26, RBM27, RBM3, RBM39, RBM42, RBMS1, RBMX, RCHY1, RCN2, RDH11, RDH13, RECQL, RFC2, RFC3, RFC4,
RFT1, RFX5, RGPD6, RHBDD2, RIDA, RPL10, RPL12, RPL13, RPL14, RPL15, RPL17, RPL18, RPL19, RPL21, RPL22, RPL23, RPL23A, RPL24, RPL26, RPL26L1, RPL27, RPL27A, RPL29, RPL3, RPL31,
RPL32, RPL35, RPL36, RPL36A, RPL38, RPL4, RPL5, RPL6, RPL7, RPL7A, RPL8, RPLP0, RPLP1, RPLP2, RPN1, RPN2, RPP38, RPS10, RPS11, RPS12, RPS13, RPS14, RPS15, RPS15A, RPS17,
RPS18, RPS2, RPS23, RPS24, RPS25, RPS26, RPS27, RPS28, RPS29, RPS3, RPS3A, RPS4X, RPS6, RPS7, RPS8, RPS9, RPSA, RRBP1, RRP12, RRS1, RSL1D1, RTCA, RTCB, RTN4, RTRAF,
RUVBL1, RUVBL2, S100A10, S100A11, SAAL1, SACM1L, SAFB2, SARNP, SART1, SBDS, SCAMP3, SCCPDH, SCFD1, SCO2, SDAD1, SDF2L1, SDF4, SDHA, SEC22B, SEC61A1, SEC61A2, SEC61B, SEPTIN2, SEPTIN7, SEPTIN9,
SERBP1, SF1, SF3A1, SF3A2, SF3A3, SF3B1, SF3B2, SF3B3, SF3B4, SF3B5, SFPQ, SFXN1, SGPL1, SHMT2, SKP1, SLC16A1, SLC1A3, SLC1A5, SLC25A1, SLC25A10, SLC25A11, SLC25A12, SLC25A13, SLC25A18, SLC25A19,
SLC25A21, SLC25A22, SLC25A3, SLC25A33, SLC25A4, SLC25A5, SLC25A6, SLC27A2, SLC2A1, SLC37A4, SLC39A7, SLC3A2, SLC7A5, SLIRP, SLTM, SMARCC1, SMC1A, SMC3, SMC4, SND1, SNRNP200, SNRNP70, SNRPA1, SNRPB2, SNRPC,
SNRPD1, SNRPD2, SNRPD3, SNRPE, SNRPF, SNU13, SNX3, SOX15, SPAG5, SPATS2L, SPNS1, SPR, SPTLC1, SPTLC2, SREK1, SRP14, SRP68, SRP72, SRP9, SRPRA, SRSF1, SRSF11, SRSF2, SRSF3, SRSF4,
SRSF5, SRSF6, SRSF7, SSBP1, SSR1, SSR3, SSR4, ST13, STAT1, STAT2, STAT3, STAU1, STIP1, STOML2, STRAP, STT3A, STT3B, STUB1, STYXL1, SUB1, SUCLA2, SUCLG2, SUGP1, SUPT5H, SV2A,
SYNCRIP, SYNE1, SYNGR1, SYNJ2BP, TAF15, TAGLN, TAGLN2, TARDBP, TARS2, TBC1D15, TBCD, TCP1, TDRD5, TECR, TFAM, TFB2M, TFRC, THBS1, THOC2, THRAP3, TIAL1, TIMM10, TIMM13, TIMM23, TIMM50,
TIMMDC1, TJP1, TM9SF2, TM9SF4, TMBIM1, TMED10, TMED2, TMED4, TMED9, TMEM109, TMEM161A, TMEM205, TMEM214, TMEM33, TMEM65, TMPO, TMX1, TNFRSF14, TNPO1, TNPO2, TNPO3, TNS2, TOMM22, TOMM40, TOMM70,
TOP1, TOR1AIP1, TOX4, TP53, TRAFD1, TRAP1, TRIM21, TRIM25, TRIM28, TRIM29, TRIP13, TRMT112, TRMT6, TRMT61A, TSC22D1, TSLIG3B, TSR1, TTC1, TTI1, TUBA1A, TUBA1B, TUBA1C, TUBA4A, TUBB, TUBB2A,
TUBB2B, TUBB3, TUBB4A, TUBB4B, TUBB6, TUFM, TXN, TXNL1, U2AF1, U2AF2, U2SURP, UBA52, UBC, UBE2C, UBE2L3, UBE2S, UBE3C, UBE4B, UBL4A, UCHL5, UFL1, UMPS, UNC45A, UQCRC1, UQCRC2,
USP10, USP14, USP19, USP39, USP50, USP7, UTP14A, UTP23, UTP3, VAC14, VAMP3, VAPA, VAT1, VCP, VDAC1, VDAC2, VDAC3, VHL, VIM, WDR6, WRNIP1, XPO1, XPO5, XPOT, XRCC5,
XRCC6, XRN2, YARS2, YBX1, YBX3, YME1L1, YTHDF3, YWHAB, YWHAE, YWHAG, YWHAQ, YWHAZ, ZC3H11A, ZC3H15, ZC3H4, ZC3HAV1, ZCCHC3, ZCCHC8, ZFP91, ZFR, ZMPSTE24, ZNF326, ZNF787, ZNG1F

Set: SRPRB
signal recognition particle receptor, B subunit. The protein encoded by this gene has similarity to mouse protein which is a subunit of the signal recognition particle receptor (SR). This subunit is a transmembrane GTPase belonging to the GTPase superfamily. It anchors alpha subunit, a peripheral membrane GTPase, to the ER membrane. SR is required for the cotranslational targeting of both secretory and membrane proteins to the ER membrane. [provided by RefSeq, Jul 2008] (NCBI Entrez Gene Database, 58477)
Link: http://www.ncbi.nlm.nih.gov/gene/58477
